Organism: Mus musculus
Source: miEAA, miRTarBase mature

microRNAs (5):
mmu-let-7b-5p, mmu-miR-15a-5p, mmu-miR-181a-5p, mmu-miR-351-5p, mmu-miR-449a-5p

microRNA set: E2f3
